# Bluetongue infection

Organism: Homo sapiens
Source: DisGeNET, all sources
Class: Disease or Syndrome

Score below 0.1, mostly text-mined (13):
- KRAS (KRas proto-oncogene, GTPase)
- AHSG (alpha 2-HS glycoprotein)
- ALB (albumin)
- CD40LG (CD40 ligand)
- EPHB2 (EPH receptor B2)
- HSP90AA1 (heat shock protein 90 alpha family class A member 1)
- IFNAR1 (interferon alpha and beta receptor subunit 1)
- IFNAR2 (interferon alpha and beta receptor subunit 2)
- MAPK1 (mitogen-activated protein kinase 1)
- PTPN11 (protein tyrosine phosphatase non-receptor type 11)
- BCL2L10 (BCL2 like 10)
- IVNS1ABP (influenza virus NS1A binding protein)
- COL6A4P1 (collagen type VI alpha 4 pseudogene 1)

UMLS: C0005866
